BIOCARTA_MAPK_PATHWAY
Homo sapiens, MSigDB 2026.2.Hs, BioCarta pathways

MAPKinase Signaling Pathway. The ever evolving mitogen-activated protein kinase (MAP kinase) pathways consist of four major groupings and numerous related proteins which constitute interrelated signal transduction cascades activated by stimuli such as growth factors, stress, cytokines and inflammation. The four major groupings are the Erk (red), JNK or SAPK (blue), p38 (green) and the Big MAPK or ERK5 (light blue) cascades. Signals from cell surface receptors such as GPCRs and growth factor receptors are transduced, directly or via small G proteins such as ras and rac, to multiple tiers of protein kinases that amplify these signals and/or regulate each other. The diagram is organized to illustrate the cascades by the background colors and also the tiers of kinases as indicated down the left hand side and separated by the horizontal dashed lines. In some cascades the first activation tier involves the MAPKKKKs, MAP kinase kinase kinase kinases or MAP4K proteins. The next tier are the serine/threonine MAPKKKs, MAP kinase kinase kinase or MAP3Ks such as RAF, TAK, ASK, and MEKK1. This level has the greatest amount of cross-communication curently known. The serine/threonine/tyrosine MAPKKs, MAP Kinase kinases or MAP2Ks, such as the MKK and MEK kinases, are one step up from the MAP kinase cascade, phosphorylating and activating these kinases. The focal tier, the MAPKs or MAP kinases includes JNK1, p38, and ERKs, and are the kinases that give each cascade its name BR>The endpoints of these cascades, shown in the bottom tier, includes the MAPK activated protein kinases (MAPKAPK) and some of the numerous transcription factors that regulate genes involved in apoptosis, inflammation, cell growth and differentiation NOTES:- The shared color and the bold arrows show the major flow of each cascade. - The smaller arrows indicate cross communication between cascades. In many cases this is restricted to certain cell types or requires additional factors. - Kinases that have been identified as MAP kinases based on sequence or structural homolgies but have not yet been assigned to a cascade have been placed out side the grouping backrgounds. - The PAKs (p21 associated kinases) are not MAPKs but participate in the transduction to the JNK cascade are included for this reason.) - MEK4 appears to function in both the JNK and p38 cascades and so has a mixed color. MEK4 signal is much stronger in the JNK than the p38 cascade and so the bold arrow towards the JNK and the dashed arrow towards the p38 cascade indicate the relative strengths of signaling. - For space and readability concerns not all interactions and stimuli are indicated and the scaffold and phosphatase proteins are not shown.

Members (81):
ATF2, CEBPA, CHUK, CREB1, DAXX, ELK1, FOS, GRB2, HRAS, IKBKB, JUN, MAP2K1, MAP2K2, MAP2K3, MAP2K4, MAP2K5, MAP2K6, MAP2K7, MAP3K1, MAP3K10, MAP3K11, MAP3K12, MAP3K13, MAP3K14, MAP3K2,
MAP3K3, MAP3K4, MAP3K5, MAP3K6, MAP3K7, MAP3K8, MAP3K9, MAP4K1, MAP4K2, MAP4K3, MAP4K4, MAP4K5, MAPK1, MAPK10, MAPK11, MAPK12, MAPK13, MAPK14, MAPK3, MAPK4, MAPK6, MAPK7, MAPK8, MAPK9, MAPKAPK2,
MAPKAPK3, MAPKAPK5, MAX, MKNK1, MKNK2, MYC, NFKB1, NFKBIA, PAK1, PAK2, RAC1, RAF1, RAPGEF2, RELA, RIPK1, RPS6KA1, RPS6KA2, RPS6KA3, RPS6KA4, RPS6KA5, RPS6KB1, RPS6KB2, SHC1, SP1, STAT1,
TGFB1, TGFB2, TGFB3, TGFBR1, TRADD, TRAF2
